# PMC8121977-mmc5.xlsx-Up In HSC Vs MP-Gene

Organism: Homo sapiens
Source: Enrichr library Rummagene signatures
Set type: gene sets mined from supplementary tables of open-access papers
Resource: https://rummagene.com/

Labelled up (1046):
AAMP AASS ABCA6 ABCA8 ABCC9 ABCE1 ABI2 ABI3BP ACADVL ACO1 ACSL3 ACTA2 ACTG1 ACTL6A ACTN1 ACTN4 ADAMTS1 ADAMTS13 ADAMTS2 ADAMTSL2 ADAMTSL3 ADCY3 ADD1 ADGRA2 ADGRL2
ADH1A ADH1B ADH1C ADH5 ADM AEBP1 AGTR1 AHSG AKAP12 ALB ALDH1A1 AMBP AMMECR1 AMOTL1 AMOTL2 ANGPTL1 ANGPTL2 ANGPTL4 ANGPTL6 ANK3 ANKS1A ANTXR1 ANXA1 ANXA6 AOC3
AOPEP APOA1 APOA2 APOC3 APOH APOL1 APOL2 APP ARF4 ARGLU1 ARHGAP10 ARHGAP15 ARHGEF26 ARID5B ARL13B ARL3 ASPH ASPN ASXL1 ATAD1 ATF3 ATF4 ATRAID B4GAT1 BAD
BAG2 BAG3 BAMBI BCAR1 BCHE BCL6 BDH2 BEX3 BGN BICC1 BMERB1 BMP1 BMP10 BMP2 BMP5 BMPER BMPR2 BNIP3L BOD1 BOD1L2 BRD3 BRIX1 BSDC1 BSG BST1
BST2 BTG1 BTG3 C1QTNF1 C1R C1S C3 C7 CAB39L CALCRL CALD1 CALM2 CALR CALU CAMK2N1 CAPN2 CARHSP1 CAV1 CAV2 CAVIN1 CAVIN3 CBLB CCBE1 CCDC146 CCDC3
CCDC71L CCDC80 CCDC85B CCL2 CCL21 CCN1 CCN2 CCNI CCNL1 CCPG1 CCT2 CD151 CD248 CD59 CD81 CD99 CDC37L1 CDC42BPA CDC42EP1 CDC42EP3 CDC42EP4 CDC42EP5 CDH19 CDH2 CDKN1A
CEBPD CENPT CERCAM CERS2 CFAP298 CFH CFI CH25H CHCHD2 CHCHD2P9 CHIC2 CHID1 CHPF CHRD CHST12 CIRBP CISD1 CITED2 CKAP4 CKB CLDN11 CLDND1 CLEC11A CLIC4 CLSTN1
CLU CNBP CNKSR3 CNN3 CNOT12 CNPY4 CNTFR CNTN4 COA7 COL12A1 COL14A1 COL16A1 COL18A1 COL1A1 COL1A2 COL25A1 COL27A1 COL3A1 COL4A1 COL4A2 COL4A4 COL5A1 COL5A2 COL6A1 COL6A2
COL6A3 COLEC10 COLEC11 COPS6 COPS8 COX7A1 COXFA4 COXFA4L2 CPE CPQ CREB3L1 CRIM1 CRIP2 CRISPLD2 CRTAP CRY1 CRYAB CSF1 CSNK1A1 CSNK1E CSRNP1 CSRP1 CSRP2 CTNNAL1 CTSF
CTSK CTSO CTTN CXCL12 CXCL14 CYB5A CYB5R3 CYBRD1 CYGB CYSTM1 DAAM1 DACT1 DAD1 DAPK3 DBH DCAF13 DCBLD2 DCN DDAH1 DDR2 DDX17 DDX21 DDX24 DDX5 DENND2A
DENND2B DEPP1 DKK3 DLC1 DMD DNAJA1 DNAJB4 DOK5 DPT DSE DSEL DST DSTN DUSP14 DUT DYNLT1 ECHDC2 ECM1 ECM2 ECRG4 EDNRB EEF2 EFEMP1 EFEMP2 EFHC1
EGFL7 EGFR EGR1 EHBP1 EHD2 EID1 EIF3B EIF4A1 EIF4A2 EIF4H EIF5A EIF5AL1 ELN EMC4 EMILIN1 EMP1 EMP2 ENAH ENG EPAS1 EPHX1 EPS8 ERH ERLEC1 ERRFI1
ESAM ETS1 F10 F2R F3 FAM114A1 FAM180A FAM229B FAM3C FAS FBLIM1 FBLN1 FBLN2 FBLN5 FBN1 FBXO3 FERMT2 FGF7 FGFR1 FGFR2 FHL1 FHL2 FHL3 FIBIN FIGN
FILIP1 FILIP1L FKBP10 FKBP11 FKBP7 FKBP9 FLNA FLNB FMOD FN1 FNDC3B FOSL1 FOXO3 FRMD6 FRZB FSTL1 FSTL3 FUS FXYD1 FXYD6 FXYD6P3 FZD1 G0S2 GABARAPL2 GADD45A
GADD45B GAS1 GAS6 GATA6 GCLM GEM GFPT1 GFPT2 GGT5 GJA1 GJA4 GLIS3 GLT8D1 GLT8D2 GNA11 GNAI1 GNG11 GNG12 GNL1 GNL3 GOLGB1 GPATCH4 GPC1 GPC3 GPC6
GPM6A GPX3 GRHPR GRK5 GSN GSTA1 GSTA2 GSTA3 GSTA5 GSTM1 GSTM3 GSTM5 GTPBP4 GUCY1A1 GUCY1B1 H2AJ HAND2 HAS1 HAS2 HAT1 HDGFL3 HES1 HGF HHIP HIC1
HILPDA HLX HMCN1 HMGB1 HMGXB4 HMOX2 HNRNPA0 HNRNPAB HNRNPDL HNRNPH3 HNRNPK HOXB2 HP HPR HS3ST3B1 HSD11B1 HSP90AB1 HSP90AB3P HSP90B1 HSP90B2P HSPA2 HSPA5 HSPB1 HSPB6 HSPG2
HTRA1 ID3 ID4 IFITM1 IFITM2 IFITM3 IFT43 IFT57 IGF2BP2 IGFBP3 IGFBP4 IGFBP5 IGFBP6 IGFBP7 IL11RA IL1R1 IL33R IL6ST ILK IMPDH2 INAFM1 INMT INPP1 INSR INTS6
IRF1 IRS1 ISCU ISLR ISYNA1 ITGA1 ITGA9 ITGAV ITGB1 ITGBL1 ITIH5 ITM2C JADE1 JUN JUNB KANK1 KANK2 KAZN KCNE4 KCNJ8 KCTD10 KDELR2 KIAA0040 KIFBP KLF10
KLF7 KLF9 KRT18 KRT8 LAMA2 LAMB1 LAMB2 LAMC1 LAPTM4A LAPTM4B LARP6 LBH LDB2 LDHA LDHB LEPROT LGALS3BP LHFPL6 LHX2 LIFR LIMA1 LIN7A LMAN1 LMCD1 LMNA
LOXL1 LRAT LRPAP1 LRRC17 LRRC32 LRRC41 LRRC8A LRRFIP2 LTBP1 LTBP3 LTBP4 LUC7L3 LUM LZTS2 MACF1 MAFF MAGED2 MAGEH1 MALSU1 MAOB MAP1B MAP1LC3A MAP4 MAPRE3 MARCHF6
MARCKSL1 MASP1 MATN2 MBNL2 MBTPS1 MDK MED22 MED4 MEGF6 MEIS2 MEST MFAP4 MFGE8 MGP MICALL2 MICOS10-NBL1 MIF MINDY2 MLF1 MLH3 MLLT11 MLXIP MMP19 MMP2 MMP23B
MOK MORF4L1 MORF4L2 MOSMO MPHOSPH10 MPRIP MPZL1 MRFAP1 MRFAP1L1 MRPL32 MSC MSI2 MSRB3 MT1X MT2A MTARC2 MTUS1 MUS81 MXRA7 MXRA8 MYADM MYH10 MYH9 MYL12A MYL12B
MYL9 MYLK MYO10 MYO1B MYO1C MYO6 NAA25 NASP NBL1 NCALD NCKAP1 NDN NDRG2 NDUFB9 NDUFS5 NEURL1B NEXN NF1 NFASC NFATC1 NFATC2 NFIA NFIB NFIC NFKBIA
NGFR NHERF2 NID1 NID2 NIFK NIP7 NNMT NOC2L NOLC1 NOP16 NOP56 NOP58 NOTCH1 NPDC1 NPR3 NPTN NPY1R NR1H4 NR2F1 NR2F2 NR4A1 NTF3 NTRK2 NUCB1 NUCB2
NUCKS1 NUCLEOLIN NUDT4 NUPR1 NXT1 OAT OGN OLFML1 OLFML3 OPTN OSMR P3H2 P4HA2 P4HTM PAG1 PAK1IP1 PALLD PAM PAMR1 PARD3 PARVA PAWR PBX1 PBXIP1 PCDH9
PCGF2 PCOLCE PCSK5 PCSK7 PCYOX1 PDCD5 PDE1A PDE3A PDGFRA PDGFRB PDIA3 PDLIM1 PDLIM3 PDLIM4 PDLIM5 PDLIM7 PEBP1 PEG3 PELO PER2 PFDN2 PFN2 PGF PGM3 PGRMC1
PGRMC2 PHAX PHF14 PHLDA1 PHLDB1 PHPT1 PHYHD1 PIM3 PITPNB PKIG PLAC9 PLAGL1 PLAT PLEKHA5 PLEKHH2 PLOD1 PLOD2 PLPP1 PLPP3 PLS3 PLSCR4 PMP22 PNISR PNMA1 PNN
PNO1 PNRC1 PODN POLR1C POSTN PPFIBP1 PPIB PPIC PPIL4 PPP1R12B PPP1R14A PPP1R15A PPP2CB PRAF2 PRDX2 PRDX4 PRDX6 PRELP PRICKLE2 PRKAR2B PRKG1 PRMT1 PROCR PROS1 PRSS23
PSIP1 PSMB5 PSMD12 PTEN PTGDS PTGER2 PTGIR PTGIS PTGR1 PTH1R PTK2 PTMS PTN PTPRG PTPRK PTPRN2 PTRH2 PUF60 PUM3 PXDN QSOX1 RAB2A RABAC1 RAI14 RAMP1
RAN RAPGEF5 RARRES2 RBFOX2 RBM39 RBMS1 RBMS3 RBMX RBP1 RBP4 RBPMS RCN1 RCN2 RCN3 RECK RELL1 RELN RERE RERG REXO2 RFX2 RGS16 RGS4 RGS5 RHOB
RHOC RHOU RIPOR3 RND3 RNF139 RNF150 ROCK2 RORA RPF2 RPL3 RPL7L1 RPS7 RRAGA RRAS RRAS2 RRBP1 RRS1 RSL24D1 RSPO3 RTL8A RTL8B RTL8C RTN4 S100A13 S100A16
S100A6 S1PR2 S1PR3 SAMD11 SAMD4A SBDS SCARA5 SCPEP1 SDC4 SDF2 SDF4 SEC31A SEC62 SEC63 SELENBP1 SELENOF SELENOM SELENOS SELENOW SEMA5A SEPTIN10 SEPTIN11 SEPTIN4 SEPTIN7 SERPINE1
SERPINE2 SERPINF1 SERPING1 SERPINH1 SERTAD1 SFPQ SFRP1 SGCA SGCB SGCD SGCE SIDT2 SIRAL2 SIVA1 SKI SKP1 SLC16A1 SLC1A5 SLC25A4 SLC35B2 SLC37A3 SLC38A2 SLC39A13 SLC39A14 SLC39A7
SLC44A1 SLCO3A1 SLIT3 SMARCA1 SMIM3 SMTN SNAI2 SNRPN SNURF SOCS1 SOCS2 SOCS3 SOD1 SOD3 SON SORBS1 SOWAHC SOX4 SPARC SPARCL1 SPART SPATS2L SPCS2 SPHK1 SPON1
SPON2 SPRY1 SPRY2 SPRY4 SPSB1 SPTBN1 SPTSSA SQSTM1 SRI SRM SRPX SRPX2 SRRM2 SRSF10 SRSF11 SRSF2 SRSF3 SRSF5 SRSF7 SSBP3 SSPN SSR2 SSTR2 ST3GAL4 ST6GAL2
STAT3 STEAP2 STEAP4 STING1 STOM SUN1 SURF4 SVEP1 SYDE1 SYNE1 SYNGR1 SYNJ2 SYNPO2 SYPL1 SYT1 SYTL2 TAGLN TAGLN2 TANC1 TAX1BP3 TBXA2R TCEAL1 TCEAL7 TCEAL9 TCF21
TCIM TEAD1 TEAD3 TEAD4 TFG TFPI TFPI2 TGFB1I1 TGFBR3 THBS1 THBS2 THY1 TIMP1 TIMP3 TINAGL1 TJP1 TLCD4 TM2D1 TM4SF1 TMED2 TMED9 TMEM100 TMEM165 TMEM176A TMEM176B
TMEM204 TMEM263 TMEM43 TMEM45A TMEM47 TMEM59 TMEM9 TMEM98 TMX4 TNFRSF11B TNFRSF12A TNFRSF1A TNIP2 TNS1 TNS2 TNXA TNXB TOP1 TOPORS TP53I13 TP53RK TPM1 TPM2 TPM4 TPPP3
TPST1 TPTEP2-CSNK1E TRAM2 TRAPPC2 TRIB2 TRIM56 TRIP10 TRIP6 TRMT10C TSC22D1 TSC22D2 TSC22D3 TSHZ2 TSLP TSPAN4 TSPYL2 TTR TUBA1A TUBB2A TUBB4B TUBB6 TUBE1 TUSC1 TUSC3 TWIST2
TWSG1 UACA UAP1 UBA2 UBALD1 UBB UBC UGCG UGDH UGP2 UPF3A USP10 USP11 USP53 UTP11 VAMP2 VASN VCL VEGFC VIM VIPR1 VKORC1 VMP1 WASL WDR43
WDR74 WEE1 WFDC1 WLS WWTR1 XBP1 XRCC6 YAF2 YAP1 YBX3 YIPF3 YWHAQ ZBTB16 ZBTB20 ZBTB38 ZFP36 ZFP36L2 ZFYVE21 ZNF22 ZNF428 ZSCAN18

Study: PMC8121977
